GAD Gene-Disease Associations
Organism: Homo sapiens
Source: Harmonizome
Gene-disease associations curated from genetic association studies

ataxia telangiectasia; fragile x syndrome; tremor: FMR1
  disease cluster belonging to disease group unknown (Genetic Association Database)
edema rosiglitazone or pioglitazone: CCL2
  disease cluster belonging to disease group pharmacogenomic (Genetic Association Database)
polymyositis and dermatomyositis.: HLA-DRB1, MICA, TNF
  disease cluster belonging to disease group immune (Genetic Association Database)
anxiety symptoms: SLC6A4
  disease cluster belonging to disease group psych (Genetic Association Database)
mild myotubular myopathy: MTM1
  disease cluster belonging to disease group other (Genetic Association Database)
eye movement disturbances: DRD3
  disease cluster belonging to disease group psych (Genetic Association Database)
natural menopause.: F5
  disease cluster belonging to disease group other (Genetic Association Database)
corneal dystrophies: TGFBI
  disease cluster belonging to disease group other (Genetic Association Database)
melanoma; dysplastic nevi; nevi, total: CDKN2A
  disease cluster belonging to disease group cancer (Genetic Association Database)
hemorrhage; thromboembolism: CYP2C9, VKORC1
  disease cluster belonging to disease group cardiovascular (Genetic Association Database)
anti neutrophil cytoplasmic antibody; (anca)-associated vasculitis: FCGR2A
  disease cluster belonging to disease group immune (Genetic Association Database)
angiotensin i converting enzyme and cytokine gene polymorphisms: ACE
  disease cluster belonging to disease group other (Genetic Association Database)
degenerative arthropathy ; osteoarthritis; temporomandibular joint disorders: ESR1
  disease cluster belonging to disease group metabolic (Genetic Association Database)
autoimmune diseases; myositis: HLA-A, HLA-B, HLA-C, HLA-DQA1, HLA-DRB1
  disease cluster belonging to disease group immune (Genetic Association Database)
inherited myopathy: DTNA, SNTA1, SNTB1, SNTB2
  disease cluster belonging to disease group other (Genetic Association Database)
cumulative trauma disorders; occupational diseases; osteoarthritis: COL2A1
  disease cluster belonging to disease group unknown (Genetic Association Database)
violent suicide: SLC6A4
  disease cluster belonging to disease group psych (Genetic Association Database)
depressive disorder, major; alcoholism: SLC6A4
  disease cluster belonging to disease group psych (Genetic Association Database)
hypercholesterolemia; hyperlipidemias: ACACB, NPY
  disease cluster belonging to disease group metabolic (Genetic Association Database)
anoxia: ACE, HIF1A
  absence or almost complete absence of oxygen from inspired gases, in blood or tissues (Mammalian Phenotype Ontology, MP_0002316)
biliary cirrhosis; hepatitis, autoimmune; liver cirrhosis, biliary: IL10, IL1B, IL1RN, VDR
  disease cluster belonging to disease group metabolic (Genetic Association Database)
amyloid polyneuropathy: TTR
  disease cluster belonging to disease group other (Genetic Association Database)
male pattern baldness: AR
  disease cluster belonging to disease group other (Genetic Association Database)
intracranial aneurysms: COL1A2, NOS3
  disease cluster belonging to disease group cardiovascular (Genetic Association Database)
total serum ige. atopic dermatitis: IL13
  disease cluster belonging to disease group immune (Genetic Association Database)
angina, unstable: TNF
5-fluorouracil toxicity: DPYD
dyspepsia; peptic ulcer; stomach neoplasms: GSTM1, GSTP1, GSTT1
  disease cluster belonging to disease group cancer (Genetic Association Database)
hemochromatosis; hepatitis c: HFE
  disease cluster belonging to disease group hematological (Genetic Association Database)
thiopurine toxicity: TPMT
  disease cluster belonging to disease group unknown (Genetic Association Database)
